Lichenoid skin lesion
Homo sapiens, Human Phenotype Ontology gene annotations

Multiple skin lesions resembling those characteristic of the disease lichen planus. These lesions are violaceous (reddish-purple), shiny, isolated, flat-topped papules and plaques.

Identifier: HP:0031452
Parent terms: is a Localized skin lesion

Genes with this phenotype in their diseases (2):
- INSR (insulin receptor): Rabson-Mendenhall syndrome (ORPHA:769, frequent)
- SLURP1 (secreted LY6/PLAUR domain containing 1): Mal de Meleda (ORPHA:87503, occasional)

Genes in whose patients this phenotype was looked for and not seen (1):
- IKZF2 (IKAROS family zinc finger 2): immunodysregulation with variable immunodeficiency and autoimmunity (OMIM:621233, 0/1)
